# TG(18:1(11Z)/18:4(6Z,9Z,12Z,15Z)/18:4(6Z,9Z,12Z,15Z))

Organism: Homo sapiens
Source: Harmonizome dataset HMDB Metabolites of Enzymes
Set type: metabolite
Association: protein-metabolite associations by manual literature curation
Measurement: association by literature curation

Genes (34):
- APOA4 (apolipoprotein A4)
- MOGAT2 (monoacylglycerol O-acyltransferase 2)
- PNPLA3 (patatin like domain 3, 1-acylglycerol-3-phosphate O-acyltransferase)
- MGLL (monoglyceride lipase)
- PLB1 (phospholipase B1)
- PNPLA4 (patatin like domain 4, phospholipase and triacylglycerol lipase)
- PNLIPRP1 (pancreatic lipase related protein 1)
- CPT1A (carnitine palmitoyltransferase 1A)
- SLC27A1 (solute carrier family 27 member 1)
- CES1 (carboxylesterase 1)
- APOC3 (apolipoprotein C3)
- DGAT1 (diacylglycerol O-acyltransferase 1)
- LIPC (lipase C, hepatic type)
- CPT2 (carnitine palmitoyltransferase 2)
- LIPE (lipase E, hormone sensitive type)
- LIPF (lipase F, gastric type)
- CETP (cholesteryl ester transfer protein)
- MTTP (microsomal triglyceride transfer protein)
- PNLIP (pancreatic lipase)
- CD36 (CD36 molecule (CD36 blood group))
- LPL (lipoprotein lipase)
- MOGAT1 (monoacylglycerol O-acyltransferase 1)
- APOA1 (apolipoprotein A1)
- CEL (carboxyl ester lipase)
- MOGAT3 (monoacylglycerol O-acyltransferase 3)
- CPT1B (carnitine palmitoyltransferase 1B)
- LIPA (lipase A, lysosomal acid type)
- DGAT2 (diacylglycerol O-acyltransferase 2)
- APOE (apolipoprotein E)
- APOB (apolipoprotein B)
- LIPG (lipase G, endothelial type)
- P4HB (prolyl 4-hydroxylase subunit beta)
- PNLIPRP2 (pancreatic lipase related protein 2 (gene/pseudogene))
- APOA5 (apolipoprotein A5)

Link: http://www.hmdb.ca/metabolites/HMDB49591
